Gene set: blood vessel endothelial cell fate specification (GO:0097101)
Species: Danio rerio
Database: FishEnrichr library GO Biological Process GeneRIF
Set type: genes linked to the term through PubMed papers that mention both

Genes (13):
- 192346
- aggf1 (angiogenic factor with G-patch and FHA domains 1)
- calcrla (calcitonin receptor like receptor a)
- etsrp (ETS1-related protein)
- npas4l (neuronal PAS domain protein 4 like)
- nr2f2 (nuclear receptor subfamily 2, group F, member 2)
- shha (sonic hedgehog signaling molecule a)
- smad1 (SMAD family member 1)
- smad5 (SMAD family member 5)
- sox18 (SRY-box transcription factor 18)
- sox7 (SRY-box transcription factor 7)
- vegfaa (vascular endothelial growth factor Aa)
- wnt9a (wingless-type MMTV integration site family, member 9A)
